Organism: Homo sapiens
Source: miEAA, miRTarBase mature

microRNAs (46):
- hsa-miR-103a-2-5p
- hsa-miR-4782-5p
- hsa-miR-1273c
- hsa-miR-708-5p
- hsa-miR-103a-3p
- hsa-miR-651-3p
- hsa-miR-29c-3p
- hsa-miR-1299
- hsa-miR-424-5p
- hsa-miR-363-5p
- hsa-miR-570-3p
- hsa-miR-34a-3p
- hsa-miR-195-5p
- hsa-miR-380-5p
- hsa-miR-3978
- hsa-miR-326
- hsa-miR-516b-5p
- hsa-miR-324-5p
- hsa-miR-138-5p
- hsa-miR-513a-5p
- hsa-miR-338-5p
- hsa-miR-214-3p
- hsa-miR-124-3p
- hsa-miR-4503
- hsa-miR-16-5p
- hsa-miR-194-5p
- hsa-miR-152-3p
- hsa-miR-4496
- hsa-miR-497-5p
- hsa-miR-15b-5p
- hsa-miR-15a-5p
- hsa-miR-665
- hsa-miR-5706
- hsa-miR-200b-3p
- hsa-miR-6792-5p
- hsa-miR-885-3p
- hsa-miR-940
- hsa-miR-34b-5p
- hsa-miR-152-5p
- hsa-miR-593-3p
- hsa-miR-875-3p
- hsa-miR-601
- hsa-miR-4790-3p
- hsa-miR-6838-5p
- hsa-miR-3977
- hsa-miR-6128

microRNA set: CD274
